IDG Drug Targets 2022
Organism: Homo sapiens
Source: Enrichr
Each entry lists protein targets of a drug or compound.

Dicloxacillin: CHRM3, HRH2, CHRM1, ABCB11, CHRM2, PDE2A, SLC6A3
Colecalciferol: GLRA1, CYP27A1, CYP27B1, VDR, CYP2R1
Hydroquinidine: SCN5A, SCN4B, SCN2B, SCN3B, KCNH2, SCN1B
Dilazep: SCN3A, SCN1A, SLC29A2, SLC29A1, SCN2A
Dilevalol: ADRB1, ADRB2, HTR1A, ADRA1B, ADRA1A
Levobupivacaine: KCND3, PTGER1, CYP2D6, KCNA5, SCN4A, SCN1A, HTR3A, KCNH2
Dimetindene: CHRM3, CHRM4, CHRM1, HRH1, CHRM2, CHRM5
Sabcomeline: CHRM3, CHRM4, CHRM1, CHRM2, CHRM5
Dinoprost: PTGFR, PTGER1, TBXA2R, PTGDR2, PTGER2, PTGER3, PTGER4, PTGDR
Lindane: AR, GABRB3, GABRA1, GABRR1, GABRB1, GABRA6, GABRG2
Fesoterodine: CHRM3, CHRM4, CHRM1, CHRM2, CHRM5
Dexetimide: CHRM3, CHRM4, CHRM1, CHRM2, CHRM5
Eletriptan: HTR1F, HTR1D, HTR1E, HTR1B, HTR1A
Flurbiprofen: FABP2, AKR1C2, AKR1C3, PTGS1, PTGS2, FABP1
Dimethyltubocurarinium: CHRND, CHRNA2, CHRNA1, CHRNB2, CHRNB1
Enoximone: PDE4D, PDE4C, PDE4B, PDE3A, PDE4A
Amlexanox: GPR35, TBK1, PDE4D, PDE4C, PDE4B, PDE4A, IKBKE
Enprostil: PTGFR, PTGER1, PTGIR, PTGER3, PTGER4
Epalrestat: AKR1B1, CYP4A11, AKR1A1, SORD, AKR1B10
Erythromycin: ABCB11, MLNR, AOX1, CYP1B1, KCNH2
Escitalopram: CHRM1, HRH1, HTR2C, SLC6A2, SLC6A3, SLC6A4, ADRA1A
Estazolam: GABRA3, GABRA2, GABRB3, GABRB2, GABRA1, GABRA5, GABRG2
Itraconazole: CYP51A1, CXCR1, AVPR2, ADRB2, FYN, CYP3A4, CYP8B1, CCR4
Empagliflozin: SLC5A9, SLC5A1, SLC5A10, SLC5A11, SLC5A2
Ethambutol: HTR2C, HTR2A, HTR2B, CYP3A4, CYP3A5
Amsacrine: TOP2B, SLC22A1, CYP2D6, TOP2A, TOP1MT, TOP1, KCNH2
Ethylestrenol: ACHE, AR, CHRM2, PGR, SLC6A2, ESR1, CYP2C19, SLC6A4
Etomidate: CHRND, GABRA2, GABRB2, GABRA1, CYP11B2, CYP11B1, GABRG2
Etravirine: ABCC2, ABCB1, ABCC3, ABCC1, ABCG2
Indinavir: SLC47A1, SLC47A2, TBXAS1, TACR2, CYP3A4
Lofexidine: NISCH, ADRA1D, HTR1A, ADRA2C, ADRA1B, ADRA2B, ADRA1A, ADRA2A
Perlapine: HRH4, HTR2A, DRD2, DRD3, HTR6, DRD4
Pexidartinib: CSF1R, NTRK3, CDK19, LCK, FLT1, KIT, FLT3, KDR
Pramocaine: SIGMAR1, SCN3A, SCN1A, PGRMC1, SCN2A
Fluvoxamine: SIGMAR1, CYP1A2, SLC6A2, SLC6A3, SLC6A4
Estriol Succinate: OR51E2, ALOX15, ESR1, NR3C1, ESR2, SLC6A4, SHBG, SERPINA6
Fulvestrant: ESRRA, NR1I2, EPHX2, GPER1, NR1H4, PGR, ESR1, ESR2
Gamolenic Acid: PPARA, FFAR1, SRD5A2, PPARG, F3, PPARD
Gemcitabine: POLA1, POLE, RRM2, POLD1, RRM1, DCK, TYMS, CMPK1
Gemfibrozil: TTR, CYP2C9, PPARA, CYP2C8, LPL, CISD1, FABP1
